Organism: Homo sapiens
Source: DSigDB
Evidence: ChEMBL activity

Targets (1):
- KDM4A (lysine demethylase 4A): Potency 35481.3 nM

Compound: Escitalopram oxalate
